cell-cell adhesion mediator activity
Caenorhabditis elegans, Gene Ontology annotations

The binding by a cell-adhesion protein on the cell surface to an extracellular component of a different cell, to mediate adhesion of the cell to another cell.

Identifier: GO:0098632
Synonyms: cell-cell adhesion molecule; protein binding involved in cell-cell adhesion
Parent terms: is a cell adhesion mediator activity
Aspect: molecular function
Evidence codes: IBA biological aspect of ancestor

Genes annotated directly: enables, IBA (7):
casy-1, ncam-1, rig-3, rig-6, zig-1, zig-11, zig-3
